# ribonucleoside monophosphate biosynthetic process

Organism: Canis lupus familiaris
Source: Gene Ontology annotations
Aspect: biological process
Evidence codes: IEA electronic annotation

The chemical reactions and pathways resulting in the formation of a ribonucleoside monophosphate, a compound consisting of a nucleobase linked to a ribose sugar esterified with phosphate on the sugar.

Genes annotated directly (2):
- PRPS2 (phosphoribosyl pyrophosphate synthetase 2): involved in, IEA
- PRPS1 (phosphoribosyl pyrophosphate synthetase 1): involved in, IEA

Further genes annotated to more specific terms (30):
A0A8I3NB76, A0A8I3NBQ2, ADA, ADK, ADSL, ADSS1, ADSS2, AMPD1, AMPD2, AMPD3, APRT, ATIC, CAD, DCK, DHODH, GART, GMPS, HPRT1, IMPDH1, IMPDH2, NUDT2, PAICS, PFAS, PPAT, PRTFDC1,
RFK, UCK1, UCK2, UCKL1, UMPS

Identifier: GO:0009156
Synonyms: ribonucleoside monophosphate anabolism; ribonucleoside monophosphate biosynthesis; ribonucleoside monophosphate formation; ribonucleoside monophosphate synthesis
Parent terms: is a nucleoside monophosphate biosynthetic process
Child terms with annotated genes: purine ribonucleoside monophosphate biosynthetic process (22); pyrimidine ribonucleoside monophosphate biosynthetic process (7); FMN biosynthetic process (1)
